# XisF4-2 iModulon

Organism: Pseudomonas aeruginosa PAO1
Source: iModulonDB, dataset precise411
Method: independent component analysis of an RNA expression compendium
Expression variance explained: 0.31%

Member genes:
- PA0718: hypothetical protein [Function unknown]
- PA0719: hypothetical protein
- PA0720: helix destabilizing protein of bacteriophage Pf1
- PA0721: hypothetical protein
- PA0722: hypothetical protein
- coaB (PA0723): phage coat protein B
- PA0724: phage coat protein A
- PA0725: hypothetical protein [Function unknown]
- PA0726: hypothetical protein [Function unknown]
- PA0727: hypothetical protein
- PA0728: bacteriophage integrase [Replication, recombination and repair]

Regulator: XisF4
Function: Excision of Pf4 prophage
Category: Prophages
Overlap with the known regulon: precision 100%, recall 100%
